Organism: Salmonella enterica Typhimurium LT2
Source: iModulonDB, dataset core
Method: independent component analysis of an RNA expression compendium
Expression variance explained: 0.44%

Member genes:
- STM2913: putative permease [Amino acid transport and metabolism]
- STM2914: putative nucleoside-diphosphate-sugar epimerase [Cell wall/membrane/envelope biogenesis]
- ygbM (STM2915): putative endonuclease [Carbohydrate transport and metabolism]
- ygbL (STM2916): putative fuculose phosphate aldolase [Carbohydrate transport and metabolism]
- ygbK (STM2917): putative tRNA synthase [Function unknown]
- ygbJ (STM2918): 3-hydroxyisobutyrate dehydrogenase [Lipid transport and metabolism]
- ygbI (STM2919): putative regulatory protein, deoR family [Transcription]

iModulon: ygbLM iModulon
Category: Uncharacterized
